Set: PMC9475032-41421 2022 434 MOESM6 ESM.xlsx-Table S5 NonMaliDEGs-Dataset-Supplementary Table S5 Down-regulated Genes Of Malignant Cells Each Dataset In The STRT And 10X Datasets
Species: Homo sapiens
Database: Enrichr library Rummagene signatures
Study: PMC9475032
Set type: gene sets mined from supplementary tables of open-access papers
Resource: https://rummagene.com/

Labelled down (342):
A1CF, AADAC, ABCA5, ABCB1, ABCG2, ABCG5, ABO, ACAA1, ACADS, ACADVL, ACE, ACE2, ACOX1, ACSL5, ADA, ADH1A, ADH1B, ADH1C, ADH4, AGPAT2, AHCYL1, AKR1B10, AKR1B15, AKR1C1, AKR1C2,
AKR1C3, AKR1C4, AKR7A2, AKR7A3, AKR7L, ALDH1A1, ALDOB, ALKBH7, ALPG, ALPI, ALPP, AMN, ANGPTL4, ANO7, ANO9, ANPEP, ANXA13, AOC1, APOA1, APOA4, APOB, APOC3, AQP3, ATP1A1, ATP5F1D,
ATP5MC3, ATP5MG, ATP5MGL, BAIAP2L2, BDH2, BTG2, CALM1, CAST, CBR1, CCL25, CD68, CD74, CDC42EP5, CDHR2, CDHR5, CES2, CFDP1, CHP2, CHRFAM7A, CHRNA7, CIDEB, CIDEC, CISD3, CLCA1, CLDN15,
CLDN3, CMBL, CNDP2, COMTD1, CPS1, CREB3L3, CRYL1, CTSZ, CUBN, CYB5A, CYBRD1, CYP2C18, CYP2C19, CYP2C9, CYP2D6, CYP2D7, CYP3A5, CYP4F3, DDC, DECR1, DEFA5, DGAT1, DGKA, DHRS1, DHRS11,
DMBT1, DNASE1, DPEP1, ECHDC2, EDF1, ENPEP, ENPP7, EPHX2, EPS8L3, ESPN, FABP1, FABP2, FABP6, FAM13A, FAM3B, FAM3C, FBP1, FCGBP, FCGRT, FKBP5, FOLH1, FOLH1B, FTH1, FTL, FUOM,
GADD45A, GDA, GIPC2, GLRX, GNA11, GOLIM4, GPA33, GPD1, GSTA1, GSTA2, GSTA3, GSTA5, GSTM4, GUCA2A, GUCA2B, H4C1, H4C11, H4C12, H4C13, H4C14, H4C15, H4C16, H4C2, H4C3, H4C4,
H4C5, H4C6, H4C8, H4C9, HADHA, HADHB, HEBP1, HEPACAM2, HID1, HLA-DRA, HLA-DRB1, HLA-DRB3, HLA-DRB4, HLA-DRB5, HMGCS2, HMOX1, HPGD, HSD11B2, HSD17B11, HSD17B2, HSP90AA1, HSP90AA4P, HSPD1, HSPH1, ID1,
ID3, ITLN1, ITLN2, ITM2B, JCHAIN, KCNJ13, KHK, KRT20, LEAP2, LGALS2, LPCAT3, MAF, MAFB, MALL, MAOA, MAP2K2, MEP1A, MEP1B, MFSD2A, MGAM, MICAL1, MISP, MME, MOGAT2, MPP1,
MPST, MS4A10, MS4A8, MT-CO1, MT-CO3, MT-CYB, MT-ND3, MT-ND5, MT1X, MT2A, MTTP, MUC13, MUC17, MUC3A, MUC3B, MYO15B, MYO1A, MYO7B, NAALADL1, NAPRT, NCOA4, NCOR1, NEURL1, NHERF1, NR0B2,
NR1H4, NR4A1, OAT, OLFM4, P4HB, PBLD, PCK1, PCK2, PCSK5, PDCD4, PDE9A, PDK4, PDZK1, PDZK1P1, PEBP1, PEPD, PER1, PHGR1, PHYKPL, PIGR, PLEKHG6, PLIN2, PMP22, PPP1CC, PPP1R14D,
PPP1R16A, PRAP1, PRKCD, PRR13, PRSS1, PRSS2, PRSS3, PRSS3P2, PTGR1, RAB30, RAMP1, RAP1GAP, RBP2, RECQL5, REEP6, REG1A, REG1B, REP15, RNF186, RPS4X, RSRP1, SAT2, SCIN, SCP2, SECTM1,
SELENBP1, SELENOP, SERPINA1, SGK1, SI, SLC13A2, SLC15A1, SLC25A37, SLC25A5, SLC26A3, SLC28A2, SLC2A5, SLC30A10, SLC37A4, SLC39A5, SLC46A1, SLC4A4, SLC4A7, SLC51A, SLC51B, SLC5A1, SLC5A12, SLC5A9, SLC67A1, SLC6A19,
SMIM24, SMPD3, SOX6, SPINK4, ST6GALNAC1, SUCLG1, SULT1A1, SULT1A2, SULT1A3, SULT1A4, SULT1B1, TCEA3, TCN2, TKFC, TLCD2, TM4SF20, TM4SF4, TM4SF5, TM6SF2, TMED4, TMEM107, TMEM120A, TMEM176A, TMEM220, TMEM236,
TMEM256, TMEM37, TMIGD1, TMPRSS15, TNFRSF14, TNFRSF1A, TREH, TRPV6, TTC36, TTI2, UGT2A3, URAD, USP2, VIL1, XPNPEP2, ZG16, ZZEF1
